nemaline myopathy 3
Drosophila melanogaster, Alliance of Genome Resources disease annotations

A nemaline myopathy that has material basis in homozygous, compound heterozygous, or heterozygous mutation in the ACTA1 gene on chromosome 1q42.

Identifier: DOID:0110927
Synonyms: autosomal dominant typical congenital myopathy 2A; congenital myopathy 2A; NEM3; NEM3 MYOPATHY, ACTIN, CONGENITAL, WITH EXCESS OF THIN MYOFILAMENTS,; nemaline myopathy 3, autosomal dominant or recessive; nemaline myopathy caused by mutation in the alpha-actin gene
Parent terms: is a autosomal recessive disease; is a nemaline myopathy
Evidence codes: IEA electronic annotation

Associated genes (3):
- Act88F (Actin 88F): implicated via orthology, IEA based on Acta1 (Mmu)
- Act87E (Actin 87E): implicated via orthology, IEA based on Acta1 (Mmu)
- Arp53D (Actin-related protein 53D): implicated via orthology, IEA based on ACTA1 (Hsa), Acta1 (Mmu)
